MAGNESIUM SULFATE ANHYDROUS
Homo sapiens, DGIdb

Targets (4):
- NTS (neurotensin): NCI
- FOS (Fos proto-oncogene, AP-1 transcription factor subunit): NCI
- PTHLH (parathyroid hormone like hormone): NCI
- TNF (tumor necrosis factor): NCI
